RPB3
Saccharomyces cerevisiae, YeastEnrichr library PPI Hubs BioGRID 2018

Set type: interaction partners of the named gene

Genes (276):
RPL6B, TPK1, RPB8, NPL3, CHA4, YRA1, WRS1, MOT2, RTP1, GLT1, UBP3, IRR1, KEL1, RPL13A, SET2, CSE2, UBP15, ARD1, PBS2, BMH2, IMD3, SHC1, ADR1, YER079W, PDA1,
SBP1, SIS1, YTA7, CDC53, RPS22A, LPD1, SEC5, ACS2, NEW1, SSU72, AAC1, MRC1, RPS5, SEC3, RPL10, RPS9A, SUB2, RAD59, GAL11, RPL11A, RPC10, CDC73, RPL19A, RQC2, RPL14A,
SUP45, RPS2, MUD1, ADH1, RPL18A, NOP56, RPL25, RPL43A, CDC19, STO1, STU2, KGD1, FCP1, GPP1, BYE1, RPC40, MDH3, RPL13B, MSH6, RPS6A, RPB10, LAT1, MED6, SPT16, MED4,
ALY2, CBC2, CRM1, YPK2, GIS2, DST1, VPS5, RCK1, RPS13, EGD1, RPL30, RPA190, RPL7A, RPC82, RPS15, RPP2A, IWR1, PGD1, SLA2, TIF4632, RRP5, RPL17A, KRE33, ENP2, RPS1B,
RPA135, RPA49, RRP4, ATP17, CDC33, VAM6, TPI1, RPL24B, GDE1, ESS1, NPR2, RGR1, CSE4, POL1, SRB2, ECM21, DIP2, NPA3, EXO84, TMA19, TIF4631, RPL33A, PRP38, CDC20, PAN1,
CET1, BOI2, SLA1, RSP5, RPB7, AKL1, RPC19, RPL16B, TOM1, TDH3, PSP1, GAL2, SEC31, CYC8, TPK2, RPL27A, MED7, ADE3, TFG1, NAB6, RTK1, SIZ1, RPL5, CDC12, EAF1,
RPS8A, RPB4, RRP12, RPL8B, HEK2, SPN1, RPS23A, SSD1, CDC39, PAF1, BEM2, SEC7, GCN5, TMA10, RPO21, POP2, RPB9, RPL32, RAI1, RPL33B, GCN20, IML1, RAT1, YCK2, RIE1,
NPR3, CDC25, RPL17B, IVY1, SPT4, CTR9, NDC80, NRD1, RPL8A, SAN1, CMD1, RPL21A, RPL22A, MED8, RPL9B, ELP2, SRB4, APL5, RPL1A, FPK1, TIM44, INP53, RPP2B, RVS161, RPS4A,
RPS1A, RPL4A, RPS12, MRPL35, IMP2, YEF3, RPL15A, HSC82, TFG2, RPL16A, PDB1, CLA4, RPB3, RLI1, CEG1, FMP52, CFT2, ARO2, SPT10, RPS9B, HHT1, RPL3, RCO1, ARP9, SPT15,
RPL20A, RPL28, CDC10, SPA2, TFA1, NHP6B, RFC3, SMC1, CUE2, PMA1, MIS1, SRO9, FOL2, FUN12, RPS25A, SGN1, MED2, XRN1, TAF14, NUT2, SUB1, PAB1, HSP82, RPO26, RPB11,
RPL2A, RPS31, MPT5, RTF1, LEO1, SPT6, SPT5, RPB2, PRP43, AYR1, RPD3, CCR4, MYO2, YKE2, ASR1, NBA1, RPP0, RPB5, SSB2, NFI1, RTR1, GLC7, ILS1, SRB5, CMR1,
RAD26
